Organism: Mus musculus
Source: DoRothEA, low-confidence levels D and E
Confidence scale: A (highest, curated) to E (lowest, predicted from motifs or co-expression)

Confidence E, positive mode of regulation (670):
Zfp580, Srfbp1, Fam149a, Adap1, Vps26a, Cdkn1c, Tmed2, Fbxl15, Ndrg2, Brsk1, Dgcr6, Naa60, Mllt1, Selenoi, Ndufs7, Cldn5, Lamtor4, Snta1, Arxes1, Akt1s1, Zfp986, Tle5, Rbm42, Psmd14, Vat1,
Zfp414, Mcm4, Mpst, Ogfr, Mvb12a, Pkn1, Tmem150a, Abhd17a, Zfp981, Mob2, Tns2, 4933405L10Rik, Bcl7c, Ccdc124, Tmem120a, Acads, Cd81, Sdhaf2, Rilpl1, Radil, Tomm7, Rras, Klhdc3, Peli3, Dhx9,
Zdhhc8, Zfp771, Jmjd8, Mapk8ip1, Nherf2, Apbb1, Polr3b, Fbxw4, Rbpms, Surf1, Rtl8b, E2f3, Plaa, Zer1, Rex1bd, Ccdc47, Zfp579, Pnpla7, Syncrip, Zfp428, Tle2, Zfp979, Creb3, Antkmt, Fbxl12,
Stub1, Adissp, Agap3, Plekhf1, Mpnd, Naaladl1, Cdc34, Reep2, Lynx1, Myl6b, Ywhaz, Zfp980, Slc39a13, C1qtnf4, Pkd1, Top1, Bri3, Lrp3, Zfp467, Hdac5, Hspa14, Vti1a, Zfp945, Coprs, Palm,
Inppl1, Entpd7, B4gat1, Aamdc, Abi1, Ubxn6, Ech1, Pacsin3, Zfp994, Sec23ip, Cisd3, Nsf, Sharpin, Cst5, Cited4, Ninj1, Mapk3, Ndfip2, Aurkaip1, Zfp13, Neil1, Polr2i, Tmem121, Ctnnd1, Oxt,
Rpl13, Zfp993, Ptbp3, Mcrip1, Bend5, Pfdn5, Baz1a, Rab11b, Cuedc1, Gas6, Atf6, Rps19bp1, Cuedc2, Use1, Itgb5, Nrtn, Nras, Atp11b, Emc1, Sigirr, Nme4, Nubp2, Crtap, Rab10, Caml,
Atoh8, Actr2, Triobp, Septin1, Hdac11, Rnf130, Egfl7, Ctsf, Acbd4, Rbmxl1, Jtb, B020011L13Rik, Ulk1, Dars2, Zfp946, Stt3a, Scarf2, Dusp15, Pcsk1n, Zfp947, Nop53, Aip, Cfap410, Ca11, Zfp524,
Col6a1, Fam3a, Cib2, Ajm1, Endog, 2510002D24Rik, Inf2, Ptdss2, Larp6, Zfp995, Sdad1, Dtx3, Gnai3, Bola1, Hmgcs1, Pmm2, Zfp653, Wdr13, Cst3, Zfp978, Taz, Higd2a, Foxo6, Grcc10, Cdc42ep5,
Hspb6, Ypel3, Ap3b1, Ccdc107, Naglu, Cnot1, Mypop, Lzts2, Abhd12, Rnaseh2c, Tcf7l1, Pth1r, Mmp23, Ndufa11, Pih1d1, Scrn2, Dop1b, Rfng, Ibtk, Nbl1, Tmem160, Pnpla2, Spon2, Clcn3, Shisa4,
Snx21, Gfm1, Ppp1r14a, Mesp1, Ppp1r16a, Mvb12b, Uso1, Ssbp4, St3gal3, Fxyd1, Macrod1, Nt5m, Trpt1, Pou6f1, Nenf, Marchf2, Tusc1, Nr2f6, Lrrc23, Uggt1, Fhip1a, Ccni, Epn1, Trp53i13, Smim1,
Sf3b3, Zfp988, Usf2, Ctdsp1, Golga4, Srp54a, Josd2, Eci1, Gart, Shf, Capza1, Csnk1a1, Chadl, Pld3, Gdpd5, Ddah2, Crip2, Depdc1b, Zfta, Lmntd2, Ftl1-ps1, Phf1, Cnrip1, Cdk12, Srp72,
Rhoc, P3h3, Mpg, Dvl1, Eif3a, Tpm2, Gfer, Rab34, Metrn, Akr1b1, Cox7a1, Tmem129, Wdr43, Fcgrt, Fam89b, Zfp865, Col6a2, Trappc6a, Relch, Atp6v1a, Hmgcr, Stk11, Rnf208, Nup155, Chlsn,
Dcp1b, Rabac1, Rnase4, Rtl8c, Scaf1, Sat2, Stk32c, Ndufb7, Efcc1, Acyp2, Utp20, Ucn, Pbp2, Ecsit, Pgm2, Ltbp3, Zfp942, Nipa2, Naa50, Ttf2, Zfp989, Hcfc1r1, Ntan1, Hnrnpr, Hebp1,
Coro2b, Magt1, Ippk, Commd6, Borcs6, Tmem219, Isyna1, Map2k2, Tada3, Rarres2, Wnt6, Zfp768, Pink1, Zfpm1, Dcaf1, Hsf4, Ciz1, Bax, Gpx4, Mrpl23, Itpr2, Zdhhc1, Nup205, Gamt, Cygb,
Crat, Copb2, Ctxn1, Serping1, Zfp820, Prr14, Hagh, Clec11a, Fhl3, Asic3, Tspan4, Gadd45gip1, Vps51, Nt5c3b, Inafm1, Mrpl34, S100a13, Actr3, Mxra8, Capza1b, Alg11, Cdc34b, Ocel1, Eif3g, Mars2,
Nfkbil1, Acbd3, Zfp853, Map1lc3a, Zfp444, R3hcc1, Copa, Mcoln1, Txndc5, Osbp, Ube2m, Ccdc102a, Urod, Nme3, Plpp7, Srp54b, Ubtd1, Pcsk4, Eif3f, Sgta, Flywch2, St6galnac6, Rangrf, Ccdc106, Mblac1,
Snapc2, Kras, Elob, Nat14, 2300009A05Rik, Msrb2, Zfp943, Zfp719, Zfp992, Eri3, Tmem44, Bbln, Mzt2, 2310033P09Rik, Mib2, Tesk1, Mettl26, Tbkbp1, Rpl36, Pbxip1, Map3k10, Sorbs3, Ssh3, Ndufaf3, Rab11fip3,
Abhd14a, Ccdc92, Ascc3, Kank3, Specc1l, Ide, Zdhhc13, Cyp51, Mtfr1l, Macroh2a1, Lims2, Cd99l2, Cbx7, Tpgs1, Chchd10, Myg1, Spsb3, Stard10, Fbxo17, Vamp5, Tgfb1i1, Scn1b, Fkbp8, Gypc, Lamb2,
Slc25a1, Lin7b, Psd, Edem1, 2510039O18Rik, Zfp316, Cyhr1, Vegfb, Ghdc, Atp5f1d, Rps15, Dut, Tgfbr3l, Nupr1, Kpnb1, Idua, Plppr2, Zfp787, Mospd3, Pex39, Copz2, Zfp944, Uhmk1, Zfp990, Thap7,
Agpat2, Dipk1b, Pin1rt1, Trmt61a, Fam98a, Derl1, Selenow, Ndufb10, Pcgf2, Wrn, Pin1, Adamts10, Zfp760, Ftl1, Zfp984, Zfp219, Rbmx, Nln, C030006K11Rik, Coa8, Abhd8, Mrpl10, Dapp1, Rab11a, Zdhhc5,
Gnl3l, Pkig, Clint1, Prkar1b, Dpp7, Fbxl9, Zfp386, Plekho1, Kdm5a, Btbd2, Hsf1, Tbc1d17, Trir, Atraid, Vkorc1, Rtl8a, Tprg1l, Scmh1, Ppp1r3f, Zfp534, Decr2, Sod3, Naa38, Cdpf1, Slc2a8,
Gipc1, Stt3b, Zfp688, Fbxw5, Thap4, Deaf1, Aagab, Nr1h2, Arhgef25, Clip3, Pex14, Gper1, Uck1, Hsd17b14, Pard6a, Gpx1, Mark4, Dexi, Ebf4, Scand1, Zfp991, Dpm3, Slc48a1, Dscaml1, Zfp141,
Tmem240, Rilp, Mrpl55, Ubald1, Fis1, Dmpk, Lrba, Pxmp2, Prpf40a, Alkbh7, G3bp1, Tmem33, Il17rc, Kxd1, Slc33a2, Hmg20b, Dmac2, Sec24a, Rps28, Zc3h15, Eva1b, Spaca6, Rab40b, Vps37d, Fkbp1b,
Twf2, Cdipt, Npdc1, Rex2, Tnfsf12, Zfp511, Ccdc85b, Thap3, Sdhaf1, Mbd3, Bbs5, Tmem200b, Copb1, AI837181, Dedd2, Pigq, Znhit1, Zfp770, Pcbp4, Zfp987, Orai3, Hs1bp3, Lmf2, Klhdc8b, Aqr,
Cfd, Zfp985, Mrpl41, Sec23b, 1110065P20Rik, Hspb2, Maf1, Sgf29, Dnajc4, Enkd1, Sptlc1, Polr2j, Rabep2, Srp54c, Acd, Kcnip3, Pdia6, Sec31a, Vim, Tsr3, Efemp2, Micos13, Ankrd9, Slc29a1, Ubxn1,
Rabl6, Tsr1, Ctf1, Wdr45, Arxes2, Cby1, Arl2, Pgls, Mcrip2, Abce1, Dapk3, Zfp637, Pacs2, Sergef, Epb41, Diaph1, Prkdc, Stmn3, Krabd3, Fam229a, Opa1, Plac9, Rai2, Clpp, Fam234a,
Lrrc8b, Six5, Gps1, Il1rap, Syde1, Irf2bp1, Tmub1, Mrpl43, Gfpt1, Paics, Lman1, Bad, Tcea2, Pnma8b, Sf3a2, Psme3, Usp37, Ppp1r12c, Iscu, Leo1

Transcription factor: Zfp358 (zinc finger protein 358)
